Gene set: negative regulation of translation (GO:0017148)
Species: Caenorhabditis elegans
Database: WormEnrichr library GO Biological Process 2018
Set type: genes annotated to a Gene Ontology biological process

Genes (32):
ain-1, ain-2, ccf-1, cgh-1, cpb-1, cpb-2, cpb-3, eif-6, fbf-1, fbf-2, fog-1, fog-2, gld-1, ifet-1, let-711, lin-41, mals-1, mex-3, mrpl-13, ntl-2.1, ntl-2.2, ntl-3, ntl-9, oma-1, oma-2,
pek-1, puf-6, puf-9, rpl-13A, sup-26, tsn-1, ZC190.4
